Organism: Homo sapiens
Source: Human Phenotype Ontology gene annotations

Genes with this phenotype in their diseases (6):
- TCF4 (transcription factor 4): Pitt-Hopkins syndrome (OMIM:610954, 1/6); Pitt-Hopkins syndrome (ORPHA:2896, frequent)
- PQBP1 (polyglutamine binding protein 1): Renpenning syndrome (OMIM:309500)
- VPS13B (vacuolar protein sorting 13 homolog B): Cohen syndrome (OMIM:216550, 1/1)
- FBN1 (fibrillin 1): Marfan syndrome (OMIM:154700, 33/53)
- SCARF2 (scavenger receptor class F member 2): van den Ende-Gupta syndrome (OMIM:600920)
- ADK (adenosine kinase): adenosine kinase deficiency (OMIM:614300)

Phenotype: Narrow foot
A foot for which the measured width is below the 5th centile for age; or, a foot that appears disproportionately narrow for its length.
Identifier: HP:0001786
Synonyms: Slender feet
Parent terms: is a Abnormal foot morphology
